microRNA set: positive regulation of cell death
Species: Mus musculus
Database: miEAA, miRPathDB GO Biological process mature

microRNAs (3):
mmu-miR-125b-2-3p, mmu-miR-2861, mmu-miR-654-5p
